GO term: regulation of mitophagy
Species: Gallus gallus
Database: Gene Ontology annotations
Description: Any process that modulates the frequency, rate or extent of macromitophagy.
Identifier: GO:1901524
Synonyms: regulation of macromitophagy
Parent terms: is a regulation of macroautophagy; is a regulation of autophagy of mitochondrion
Regulates: regulates mitophagy
Child terms with annotated genes: negative regulation of mitophagy (5); positive regulation of mitophagy (9); regulation of type 2 mitophagy (5)
Aspect: biological process
Evidence codes: IEA electronic annotation

Genes annotated directly: involved in, IEA (6):
CTTN, DNM1L, FBXW7, FKBP8, PARL, SREBF1

Further genes annotated to more specific terms (13):
- HTRA2 (HtrA serine peptidase 2)
- PARK2 (parkin RBR E3 ubiquitin protein ligase)
- FBXO7 (F-box protein 7)
- EIF2AK1 (eukaryotic translation initiation factor 2 alpha kinase 1)
- AMBRA1 (autophagy and beclin 1 regulator 1)
- HTT (huntingtin)
- PINK1 (PTEN induced putative kinase 1)
- VPS13D (vacuolar protein sorting 13 homolog D)
- VPS13C (vacuolar protein sorting 13 homolog C)
- CERS1 (ceramide synthase 1)
- USP30 (ubiquitin specific peptidase 30)
- MUL1 (mitochondrial E3 ubiquitin protein ligase 1)
- PPTC7 (PTC7 protein phosphatase homolog)
